GO term: phosphatidylethanolamine catabolic process
Species: Bos taurus
Database: Gene Ontology annotations
Description: The chemical reactions and pathways resulting in the breakdown of phosphatidylethanolamine, any of a class of glycerophospholipids in which a phosphatidyl group is esterified to the hydroxyl group of ethanolamine.
Identifier: GO:0046338
Synonyms: phosphatidylethanolamine breakdown; phosphatidylethanolamine catabolism; phosphatidylethanolamine degradation
Parent terms: is a phosphatidylethanolamine metabolic process; is a glycerophospholipid catabolic process
Aspect: biological process
Evidence codes: ISS sequence or structural similarity

Genes annotated directly (1):
- PLA2G15 (phospholipase A2 group XV): involved in, ISS
